Organism: Homo sapiens
Source: Enrichr library ARCHS4 TFs Coexp
Set type: genes whose expression correlates most with the named gene across public RNA-seq samples
Resource: http://amp.pharm.mssm.edu/archs4

Genes (299):
ADGRE3 PTPN6 OAS2 LILRB3 ARHGAP4 IL17RA TCIRG1 NBEAL2 RNF166 NOD2 PARP8 SASH3 PARVG IKZF3 ISG20 PILRA DPEP2 APOL6 CDC42SE1 PSTPIP1 LSP1 SIGLEC5 PTAFR RAB24 AKNA
HLA-C TRIM22 ARHGAP30 SPI1 JAK3 INKA2 AOAH NLRP1 SECTM1 ADGRG3 DOK3 NCF1C TLR1 PARP10 SIGLEC10 RP11-1094M14.8 GLT1D1 CLEC4E HLA-B GIMAP8 XPO6 PARP12 BTN3A3 DOCK8 ZDHHC18
NCF2 ABCA7 THEMIS2 HSH2D YPEL3 LILRA5 HLA-E CLEC4D CASP8 MYD88 SHISA5 FMNL1 PARP14 DENND3 FGL2 HLA-A SP140 NHSL2 OTOF TLR2 APOBEC3A PTPRCAP SELL SMAP2 S1PR4
CTD-3088G3.8 FCGR1BP SSH2 SYTL1 TREM1 LRRK2 NCF1 IRF9 GIMAP1-GIMAP5 EFHD2 AQP9 SIPA1 TRANK1 CARD8 FYB1 OSCAR SNX20 HCG27 RNF149 PSD4 RIPOR2 IFI44 IL1R2 AC018755.18 FAM157A
ARHGEF1 ICAM3 PADI4 FCGR3B FLOT2 CXCR1 STX11 LILRA1 RP11-206L10.2 DDX60L WAS IFITM2 CCDC88B TAP1 WIPF1 ARHGAP25 FRAT2 NLRC4 S100A9 PROK2 ZNF276 MXD1 RSAD2 OAS1 KIAA0040
FKBP8 FGD2 TNFRSF1B RASGRP4 BCL6 GCA IRF7 ACAP1 FCHSD1 DEF6 CYBC1 PREX1 MLKL VNN2 CPPED1 RGS14 FAM78A ARAP1 VSIR SHKBP1 NFAM1 SIRPB2 CCR3 FGD3 CSK
NADK LCP1 ALOX5 TXNIP LIMD2 IL16 PPP1R18 TFEB NCF1B OAS3 DYSF GIMAP1 AP5B1 ADAM8 TMEM154 C19orf38 TNFRSF10C SMCHD1 FCGR3A CLEC7A ADGRE2 GVINP1 CD300A LILRA6 LILRA2
PTPRC GBP2 GMIP MX1 LYN CFP TLR8 NLRP12 HCLS1 HK3 LRRC25 RAC2 PLCB2 VASP NTNG2 TLR6 FGR CTSS PSMB9 MYO1F APBB1IP MSRB1 SLC11A1 IRF1 GIMAP5
ATG16L2 HELZ2 CHST15 SEMA4D CASP1 LILRB2 LCP2 TAGAP BST1 FPR1 PIK3CD STAT2 CIMAP1B HCK ABTB1 MMP25 TNFSF10 C10orf105 GPSM3 CEACAM3 ARHGAP27 FLI1 PTK2B CFLAR P2RY13
RP11-34P13.15 TMC8 FPR2 GBP5 PARP9 STAT6 IL12RB1 MNDA ITGAX CYTH4 ARHGAP9 RASSF5 SLC12A9 PRF1 ITGAL NCF4 KLF2 PRKD2 IL6R TBC1D10C CD53 GIMAP4 R3HDM4 MX2 EPSTI1
SEPTIN1 JAML CYTH1 IFIT3 BTN3A1 RP4-669L17.8 MOB3A SIRPB1 IRF2 DENND1C CD247 C11orf21 SAMD9L LST1 EVI2B TYMP TMEM71 ADGRE5 OR52K3P CSF3R ZAP70 IFNAR2 SAP25 PPM1M RASGRP2
CSF2RB SIGLEC14 XAF1 KCNE3 RASSF2 CASP4 CCR1 LRCH4 HRH2 TRIM38 RASAL3 CXCR2 LLNLF-173C4.2 FRAT1 NLRC5 MEFV SELPLG LITAF CORO1A ARHGAP45 CD37 SP110 ARRB2 CEACAM4

Gene set: ZBP1 human tf ARCHS4 coexpression
